Organism: Homo sapiens
Source: miEAA, NPInter mature

microRNAs (5):
- hsa-miR-9-5p
- hsa-miR-330-3p
- hsa-miR-141-3p
- hsa-miR-200a-5p
- hsa-miR-205-5p

microRNA set: RPL23AP83
